Organism: Mus musculus
Source: miEAA, GO Annotations indirect mature

microRNAs (17):
mmu-miR-495-3p mmu-miR-425-5p mmu-miR-26a-5p mmu-miR-223-3p mmu-miR-17-5p mmu-miR-503-5p mmu-miR-221-3p mmu-miR-3087-3p mmu-miR-222-3p mmu-miR-301b-3p mmu-miR-30e-5p mmu-miR-210-5p mmu-miR-136-5p mmu-miR-1192 mmu-miR-155-5p mmu-miR-20a-5p mmu-miR-3470a

microRNA set: autophagic cell death (GO:0048102)
